Organism: Homo sapiens
Source: miEAA, GO Annotations indirect mature

microRNAs (74):
hsa-let-7a-5p, hsa-let-7b-5p, hsa-let-7c-5p, hsa-let-7d-5p, hsa-let-7e-5p, hsa-let-7f-5p, hsa-let-7g-5p, hsa-let-7i-5p, hsa-miR-106a-5p, hsa-miR-106b-5p, hsa-miR-10a-5p, hsa-miR-10b-5p, hsa-miR-1255a, hsa-miR-1255b-5p, hsa-miR-130b-3p, hsa-miR-132-3p, hsa-miR-143-5p, hsa-miR-17-5p, hsa-miR-1911-3p, hsa-miR-202-3p, hsa-miR-204-5p, hsa-miR-20a-5p, hsa-miR-20b-5p, hsa-miR-21-5p, hsa-miR-211-5p,
hsa-miR-22-5p, hsa-miR-3124-3p, hsa-miR-3129-3p, hsa-miR-3180-5p, hsa-miR-320a-3p, hsa-miR-335-5p, hsa-miR-3609, hsa-miR-361-5p, hsa-miR-3937, hsa-miR-4275, hsa-miR-4277, hsa-miR-4436b-5p, hsa-miR-4446-5p, hsa-miR-4458, hsa-miR-4500, hsa-miR-4645-5p, hsa-miR-4673, hsa-miR-4733-3p, hsa-miR-4735-5p, hsa-miR-4755-5p, hsa-miR-4796-3p, hsa-miR-490-5p, hsa-miR-498-5p, hsa-miR-5006-3p, hsa-miR-5011-3p,
hsa-miR-505-3p, hsa-miR-519a-3p, hsa-miR-519b-3p, hsa-miR-519c-3p, hsa-miR-519d-3p, hsa-miR-526b-3p, hsa-miR-548ah-5p, hsa-miR-548ao-5p, hsa-miR-548ax, hsa-miR-548az-5p, hsa-miR-548t-5p, hsa-miR-5583-5p, hsa-miR-5584-3p, hsa-miR-592, hsa-miR-597-5p, hsa-miR-605-5p, hsa-miR-623, hsa-miR-6744-5p, hsa-miR-676-5p, hsa-miR-6832-3p, hsa-miR-7844-5p, hsa-miR-92a-3p, hsa-miR-93-5p, hsa-miR-98-5p

microRNA set: fasciculation of motor neuron axon (GO:0097156)
